Organism: Homo sapiens
Source: CellMarker 2.0
Tissue: Airway epithelium
Condition: normal

Marker genes (4):
- KRT5 (keratin 5): review (PMID 33442032)
- NOTCH3 (notch receptor 3): review (PMID 33442032)
- TP63 low: review (PMID 33442032)
- KRT19 (keratin 19): review (PMID 33442032)

Cell type: Suprabasal cell, Airway epithelium
Papers: Regulation of immune responses by the airway epithelial cell landscape. Nature reviews. Immunology 2021 (PMID 33442032)
